Organism: Mus musculus
Source: Gene Ontology annotations
Aspect: biological process
Evidence codes: IDA direct assay; IEA electronic annotation; IMP mutant phenotype; ISO sequence orthology

Genes annotated directly (4):
- Cer1 (cerberus 1, DAN family BMP antagonist): involved in, IDA PMID:10748465; IEA; ISO
- Sall1 (spalt like transcription factor 1): involved in, IMP PMID:21062744
- Trp63 (transformation related protein 63): acts upstream of or within, IMP PMID:21127502
- Rps6ka6 (ribosomal protein S6 kinase A6): involved in, IDA PMID:15121846

GO term: negative regulation of mesoderm development
Any process that stops, prevents or reduces the frequency, rate or extent of mesoderm development.
Identifier: GO:2000381
Parent terms: is a negative regulation of developmental process; is a regulation of mesoderm development
Regulates: negatively regulates mesoderm development
